# Abnormal Miniature Inhibitory Postsynaptic Currents MP:0009435

Organism: Mus musculus
Source: Enrichr library MGI Mammalian Phenotype Level 4 2024
Set type: genes associated with a phenotype
Resource: http://www.informatics.jax.org/

Genes (23):
Cc2d1a Scn1a Zdhhc7 Gabra1 Gabrg2 Nptn Cacna2d2 Lhfpl4 Glra1 Cntnap4 Gabra2 Kcna2 Nlgn2 Atp6v0a1 Nbea Cacna1b Chd8 Gabrb1 Syngap1 Ptprt Slc6a5 Mecp2 Rbfox3
